Organism: Homo sapiens
Source: Harmonizome dataset Pathway Commons Protein-Protein Interactions
Set type: interacting protein
Association: protein-protein associations from low-throughput or high-throughput protein-protein interaction data
Measurement: association by data aggregation

Genes (153):
ABCA1, ABCB1, ABR, ADRA1D, AIMP2, AKIRIN2, AMMECR1L, APIP, APP, ARHGAP6, ARHGEF16, ARVCF, AURKB, AURKC, BCR, BPIFA1, CALCOCO2, CAMK2N2, CCDC85B, CD8A, CDC42EP4, CDK2, CEP72, CGN, CITED1,
CLDN1, CLDN17, CLDN2, CLDN3, CLDN7, COIL, CTBP1, CTNND2, CTSO, CUTC, CXADR, DAPK1, DCTD, DDX17, DEPTOR, DOCK9, DVL3, E4F1, EBF4, EHMT2, ENOX1, EPHB3, EXOC8, FBP1, FHL3,
FSBP, GAS2L2, GIPR, GJD4, GPR142, GRIN1, HSP90AA1, HSP90AB1, HTR2B, HUNK, IGSF5, IL3RA, ILF3, INKA2, INPP5K, INSC, JOSD1, KALRN, KCNA4, KCTD13, KCTD17, KHDRBS3, KLHL12, KRT15, KRTAP4-12,
KXD1, LDOC1, LGR6, LNX2, LRRC3B, MAGEA11, MAGEB18, MAPKAPK3, MRPS24, MUSTN1, NADK, NAGK, NECAB2, NKD2, NRCAM, NUMB, NUP37, ORMDL3, PAFAH1B3, PAICS, PAK6, PBK, PCBD1, PDZRN3, PDZRN4,
PKDREJ, PKP4, PLEKHG5, PPID, PQBP1, PRKCA, PRPH, PRR13, PTGIR, PTGR3, RABAC1, RAD54B, RASL11B, RBMX, RHOC, RPIA, SAPCD1, SAT1, SCLT1, SDK1, SHTN1, SLC6A15, SLC6A5, SNCB, SNW1,
SPHKAP, SRC, SRSF1, SSTR3, STRN, STX5, SUV39H1, SUV39H2, TIFA, TMEM14C, TNFRSF18, TRAF2, TRIM23, TRIP13, TSC2, TSC22D4, TYK2, TYRO3, UBE2D2, UBE2Z, ULK2, VRK2, WAC, WNT8A, WWP1,
ZBTB43, ZBTB8A, ZBTB8B

Set: LNX1
ligand of numb-protein X 1, E3 ubiquitin protein ligase. This gene encodes a membrane-bound protein that is involved in signal transduction and protein interactions. The encoded product is an E3 ubiquitin-protein ligase, which mediates ubiquitination and subsequent proteasomal degradation of proteins containing phosphotyrosine binding (PTB) domains. This protein may play an important role in tumorogenesis. Alternatively spliced transcript variants encoding distinct isoforms have been described. A pseudogene, which is located on chromosome 17, has been identified for this gene. [provided by RefSeq, Jul 2008] (NCBI Entrez Gene Database, 84708)
Link: http://www.ncbi.nlm.nih.gov/gene/84708
